Organism: Homo sapiens
Source: Harmonizome dataset GTEx Tissue-Specific Aging Signatures
Set type: tissue sample
Association: gene-tissue sample associations by differential expression of gene across tissue samples
Measurement: gene expression by RNA-seq

Increased expression (3):
PTCHD4, NALCN, GRTP1

Decreased expression (1):
- ZNF93 (zinc finger protein 93)

Gene set: GTEx Testis 20-29 vs 40-49
aging signature described by "GTEx [Tissue] [Background Age] vs [Sample Age]" (Genotype Tissue Expression)
